RNA Polymerase II Transcription Initiation And Promoter Clearance
Homo sapiens, miEAA, miRPathDB Reactome mature

microRNAs (5):
hsa-miR-6508-5p hsa-miR-200c-5p hsa-miR-8067 hsa-miR-550a-3p hsa-miR-1180-3p
